GO term: cystathionine gamma-synthase activity
Species: Schizosaccharomyces pombe
Database: Gene Ontology annotations
Description: Catalysis of the reaction: L-cysteine + O-succinyl-L-homoserine = H+ + L,L-cystathionine + succinate.
Identifier: GO:0003962
Synonyms: CTT gamma synthase activity; cystathionine g-synthase activity; cystathionine gamma synthase activity; O-succinyl-L-homoserine (thiol)-lyase activity; O-succinyl-L-homoserine succinate-lyase activity
Parent terms: is a transferase activity, transferring alkyl or aryl (other than methyl) groups
Aspect: molecular function
Evidence codes: IBA biological aspect of ancestor; IEA electronic annotation

Genes annotated directly (1):
- met3 (cystathionine gamma-synthase): enables, IEA; IBA
